MP_ABNORMAL_EXOCCIPITAL_BONE_MORPHOLOGY
Mus musculus, MSigDB 2026.2.Mm, Mammalian Phenotype Ontology

any structural anomaly of the bone or region on the lateral sides of the great foremen of the skull, which often forms a part of the occipital in the adult, but is usually distinct in the young

Exact source: MP:0000080

Members (12):
- Cdx1 (caudal type homeobox 1)
- Foxc2 (forkhead box C2)
- Hectd1 (HECT domain E3 ubiquitin protein ligase 1)
- Hhat (hedgehog acyltransferase)
- Hoxa1 (homeobox A1)
- Ift140 (intraflagellar transport 140)
- Nedd4 (neural precursor cell expressed, developmentally down-regulated 4)
- Nkx3-2 (NK3 homeobox 2)
- Pcgf2 (polycomb group ring finger 2)
- Psip1 (PC4 and SFRS1 interacting protein 1)
- Tcf15 (transcription factor 15)
- Tmem107 (transmembrane protein 107)
